microRNA set: structural constituent of cytoskeleton (GO:0005200)
Species: Homo sapiens
Database: miEAA, GO Annotations indirect mature

microRNAs (1263):
hsa-let-7a-2-3p, hsa-let-7a-5p, hsa-let-7b-5p, hsa-let-7c-3p, hsa-let-7c-5p, hsa-let-7d-5p, hsa-let-7e-5p, hsa-let-7f-5p, hsa-let-7g-3p, hsa-let-7g-5p, hsa-let-7i-3p, hsa-let-7i-5p, hsa-miR-1-3p, hsa-miR-100-5p, hsa-miR-101-3p, hsa-miR-103a-3p, hsa-miR-103b, hsa-miR-105-5p, hsa-miR-106a-3p, hsa-miR-106a-5p, hsa-miR-106b-5p, hsa-miR-107, hsa-miR-10a-5p, hsa-miR-10b-3p, hsa-miR-10b-5p,
hsa-miR-1178-3p, hsa-miR-1179, hsa-miR-1180-3p, hsa-miR-1183, hsa-miR-1185-5p, hsa-miR-1197, hsa-miR-1200, hsa-miR-1202, hsa-miR-1204, hsa-miR-1205, hsa-miR-1207-5p, hsa-miR-122-5p, hsa-miR-1224-3p, hsa-miR-1224-5p, hsa-miR-1226-3p, hsa-miR-1226-5p, hsa-miR-1227-3p, hsa-miR-1228-3p, hsa-miR-1229-3p, hsa-miR-1233-5p, hsa-miR-1236-3p, hsa-miR-1236-5p, hsa-miR-1237-5p, hsa-miR-124-3p, hsa-miR-1245b-3p,
hsa-miR-1246, hsa-miR-1247-3p, hsa-miR-1248, hsa-miR-1249-5p, hsa-miR-1250-3p, hsa-miR-1252-3p, hsa-miR-1252-5p, hsa-miR-1253, hsa-miR-1256, hsa-miR-125a-3p, hsa-miR-125a-5p, hsa-miR-125b-2-3p, hsa-miR-1260a, hsa-miR-1260b, hsa-miR-1265, hsa-miR-1266-5p, hsa-miR-1268a, hsa-miR-1268b, hsa-miR-1269a, hsa-miR-1269b, hsa-miR-127-5p, hsa-miR-1270, hsa-miR-1271-5p, hsa-miR-1272, hsa-miR-1273h-5p,
hsa-miR-1275, hsa-miR-1276, hsa-miR-1277-5p, hsa-miR-128-3p, hsa-miR-1281, hsa-miR-1287-5p, hsa-miR-1288-3p, hsa-miR-1289, hsa-miR-129-5p, hsa-miR-1292-3p, hsa-miR-1292-5p, hsa-miR-1293, hsa-miR-1295a, hsa-miR-1295b-3p, hsa-miR-1296-3p, hsa-miR-1297, hsa-miR-1298-5p, hsa-miR-1299, hsa-miR-1301-3p, hsa-miR-1303, hsa-miR-1304-3p, hsa-miR-1304-5p, hsa-miR-1305, hsa-miR-1307-3p, hsa-miR-130a-3p,
hsa-miR-130a-5p, hsa-miR-130b-3p, hsa-miR-130b-5p, hsa-miR-132-3p, hsa-miR-1321, hsa-miR-1322, hsa-miR-1323, hsa-miR-133a-3p, hsa-miR-134-5p, hsa-miR-1343-3p, hsa-miR-1343-5p, hsa-miR-135b-3p, hsa-miR-137-3p, hsa-miR-138-2-3p, hsa-miR-138-5p, hsa-miR-139-3p, hsa-miR-140-3p, hsa-miR-141-3p, hsa-miR-141-5p, hsa-miR-142-3p, hsa-miR-142-5p, hsa-miR-143-3p, hsa-miR-143-5p, hsa-miR-144-3p, hsa-miR-145-3p,
hsa-miR-145-5p, hsa-miR-1468-3p, hsa-miR-146a-5p, hsa-miR-146b-5p, hsa-miR-147a, hsa-miR-148a-5p, hsa-miR-148b-3p, hsa-miR-149-3p, hsa-miR-149-5p, hsa-miR-150-5p, hsa-miR-152-5p, hsa-miR-153-5p, hsa-miR-154-3p, hsa-miR-154-5p, hsa-miR-155-3p, hsa-miR-155-5p, hsa-miR-1587, hsa-miR-15a-3p, hsa-miR-15a-5p, hsa-miR-15b-5p, hsa-miR-16-1-3p, hsa-miR-16-2-3p, hsa-miR-16-5p, hsa-miR-17-3p, hsa-miR-17-5p,
hsa-miR-181a-5p, hsa-miR-181b-2-3p, hsa-miR-181b-5p, hsa-miR-181c-5p, hsa-miR-181d-5p, hsa-miR-182-3p, hsa-miR-182-5p, hsa-miR-1825, hsa-miR-1827, hsa-miR-183-3p, hsa-miR-183-5p, hsa-miR-185-5p, hsa-miR-186-3p, hsa-miR-186-5p, hsa-miR-187-3p, hsa-miR-188-3p, hsa-miR-188-5p, hsa-miR-18a-3p, hsa-miR-18a-5p, hsa-miR-18b-5p, hsa-miR-1908-3p, hsa-miR-1909-3p, hsa-miR-190a-3p, hsa-miR-191-3p, hsa-miR-1914-3p,
hsa-miR-1915-3p, hsa-miR-192-3p, hsa-miR-192-5p, hsa-miR-193b-3p, hsa-miR-195-3p, hsa-miR-195-5p, hsa-miR-196a-3p, hsa-miR-196a-5p, hsa-miR-196b-5p, hsa-miR-197-3p, hsa-miR-199a-5p, hsa-miR-199b-5p, hsa-miR-19a-3p, hsa-miR-19a-5p, hsa-miR-19b-1-5p, hsa-miR-19b-2-5p, hsa-miR-19b-3p, hsa-miR-200a-3p, hsa-miR-200b-3p, hsa-miR-200c-3p, hsa-miR-200c-5p, hsa-miR-202-3p, hsa-miR-203a-3p, hsa-miR-204-3p, hsa-miR-204-5p,
hsa-miR-205-5p, hsa-miR-2052, hsa-miR-2053, hsa-miR-2054, hsa-miR-206, hsa-miR-208a-3p, hsa-miR-208b-3p, hsa-miR-20a-5p, hsa-miR-20b-5p, hsa-miR-21-5p, hsa-miR-210-5p, hsa-miR-211-5p, hsa-miR-2110, hsa-miR-2113, hsa-miR-2115-5p, hsa-miR-2116-3p, hsa-miR-2117, hsa-miR-214-5p, hsa-miR-215-3p, hsa-miR-215-5p, hsa-miR-216a-3p, hsa-miR-216a-5p, hsa-miR-216b-3p, hsa-miR-216b-5p, hsa-miR-217-5p,
hsa-miR-218-5p, hsa-miR-219a-1-3p, hsa-miR-22-3p, hsa-miR-22-5p, hsa-miR-221-3p, hsa-miR-222-3p, hsa-miR-223-3p, hsa-miR-223-5p, hsa-miR-224-3p, hsa-miR-2276-3p, hsa-miR-2278, hsa-miR-2355-5p, hsa-miR-2392, hsa-miR-23a-3p, hsa-miR-23a-5p, hsa-miR-23b-3p, hsa-miR-23b-5p, hsa-miR-23c, hsa-miR-24-3p, hsa-miR-2467-3p, hsa-miR-2467-5p, hsa-miR-25-3p, hsa-miR-2681-5p, hsa-miR-26a-5p, hsa-miR-26b-5p,
hsa-miR-27a-3p, hsa-miR-27a-5p, hsa-miR-27b-3p, hsa-miR-28-3p, hsa-miR-28-5p, hsa-miR-296-3p, hsa-miR-297, hsa-miR-299-3p, hsa-miR-29a-3p, hsa-miR-29b-1-5p, hsa-miR-29b-2-5p, hsa-miR-29b-3p, hsa-miR-29c-3p, hsa-miR-301a-3p, hsa-miR-301a-5p, hsa-miR-301b-3p, hsa-miR-301b-5p, hsa-miR-302a-3p, hsa-miR-302b-3p, hsa-miR-302c-3p, hsa-miR-302d-3p, hsa-miR-302e, hsa-miR-3065-3p, hsa-miR-3065-5p, hsa-miR-3074-3p,
hsa-miR-3074-5p, hsa-miR-30a-3p, hsa-miR-30a-5p, hsa-miR-30b-3p, hsa-miR-30b-5p, hsa-miR-30c-5p, hsa-miR-30d-3p, hsa-miR-30d-5p, hsa-miR-30e-3p, hsa-miR-30e-5p, hsa-miR-31-3p, hsa-miR-31-5p, hsa-miR-3120-3p, hsa-miR-3121-3p, hsa-miR-3123, hsa-miR-3125, hsa-miR-3126-5p, hsa-miR-3134, hsa-miR-3135b, hsa-miR-3139, hsa-miR-3140-3p, hsa-miR-3144-5p, hsa-miR-3148, hsa-miR-3150b-3p, hsa-miR-3151-5p,
hsa-miR-3152-5p, hsa-miR-3153, hsa-miR-3156-3p, hsa-miR-3158-3p, hsa-miR-3160-3p, hsa-miR-3162-5p, hsa-miR-3163, hsa-miR-3164, hsa-miR-3165, hsa-miR-3173-3p, hsa-miR-3174, hsa-miR-3175, hsa-miR-3176, hsa-miR-3179, hsa-miR-3180-5p, hsa-miR-3182, hsa-miR-3184-3p, hsa-miR-3184-5p, hsa-miR-3185, hsa-miR-3187-3p, hsa-miR-3188, hsa-miR-3189-3p, hsa-miR-3190-3p, hsa-miR-3191-3p, hsa-miR-3192-5p,
hsa-miR-3194-3p, hsa-miR-3194-5p, hsa-miR-3198, hsa-miR-3199, hsa-miR-32-5p, hsa-miR-320a-3p, hsa-miR-320b, hsa-miR-320c, hsa-miR-320d, hsa-miR-320e, hsa-miR-323a-5p, hsa-miR-324-3p, hsa-miR-324-5p, hsa-miR-326, hsa-miR-328-5p, hsa-miR-329-3p, hsa-miR-329-5p, hsa-miR-330-3p, hsa-miR-330-5p, hsa-miR-331-3p, hsa-miR-331-5p, hsa-miR-335-3p, hsa-miR-335-5p, hsa-miR-338-3p, hsa-miR-33a-3p,
hsa-miR-33a-5p, hsa-miR-33b-3p, hsa-miR-33b-5p, hsa-miR-340-3p, hsa-miR-340-5p, hsa-miR-342-3p, hsa-miR-342-5p, hsa-miR-345-3p, hsa-miR-34a-5p, hsa-miR-34b-3p, hsa-miR-34c-3p, hsa-miR-3529-3p, hsa-miR-3529-5p, hsa-miR-3605-3p, hsa-miR-3605-5p, hsa-miR-3606-3p, hsa-miR-3606-5p, hsa-miR-3609, hsa-miR-361-3p, hsa-miR-361-5p, hsa-miR-3611, hsa-miR-3612, hsa-miR-3613-3p, hsa-miR-3613-5p, hsa-miR-3617-5p,
hsa-miR-362-3p, hsa-miR-3620-5p, hsa-miR-3622a-5p, hsa-miR-363-5p, hsa-miR-3646, hsa-miR-3650, hsa-miR-3652, hsa-miR-3658, hsa-miR-3659, hsa-miR-365a-3p, hsa-miR-365a-5p, hsa-miR-365b-5p, hsa-miR-3660, hsa-miR-3662, hsa-miR-3663-3p, hsa-miR-3663-5p, hsa-miR-3664-3p, hsa-miR-3664-5p, hsa-miR-3666, hsa-miR-3667-5p, hsa-miR-3668, hsa-miR-3671, hsa-miR-3672, hsa-miR-3675-3p, hsa-miR-3678-3p,
hsa-miR-3679-5p, hsa-miR-3680-3p, hsa-miR-3681-3p, hsa-miR-3684, hsa-miR-3685, hsa-miR-3688-3p, hsa-miR-3689a-3p, hsa-miR-3689b-3p, hsa-miR-3689c, hsa-miR-3689d, hsa-miR-369-3p, hsa-miR-3690, hsa-miR-3691-5p, hsa-miR-370-3p, hsa-miR-371a-3p, hsa-miR-371a-5p, hsa-miR-371b-3p, hsa-miR-371b-5p, hsa-miR-372-3p, hsa-miR-372-5p, hsa-miR-373-3p, hsa-miR-373-5p, hsa-miR-374a-5p, hsa-miR-374b-5p, hsa-miR-374c-5p,
hsa-miR-376a-2-5p, hsa-miR-376a-3p, hsa-miR-376b-3p, hsa-miR-376c-3p, hsa-miR-377-3p, hsa-miR-377-5p, hsa-miR-378a-3p, hsa-miR-378a-5p, hsa-miR-378b, hsa-miR-378c, hsa-miR-378d, hsa-miR-378e, hsa-miR-378f, hsa-miR-378g, hsa-miR-378h, hsa-miR-378i, hsa-miR-379-3p, hsa-miR-379-5p, hsa-miR-380-3p, hsa-miR-380-5p, hsa-miR-381-5p, hsa-miR-382-3p, hsa-miR-383-3p, hsa-miR-3912-3p, hsa-miR-3915,
hsa-miR-3916, hsa-miR-3919, hsa-miR-3924, hsa-miR-3925-5p, hsa-miR-3927-3p, hsa-miR-3928-3p, hsa-miR-3934-5p, hsa-miR-3937, hsa-miR-3941, hsa-miR-3942-3p, hsa-miR-3972, hsa-miR-3973, hsa-miR-3974, hsa-miR-3975, hsa-miR-3977, hsa-miR-3978, hsa-miR-411-3p, hsa-miR-411-5p, hsa-miR-412-3p, hsa-miR-421, hsa-miR-422a, hsa-miR-423-3p, hsa-miR-423-5p, hsa-miR-424-5p, hsa-miR-4251,
hsa-miR-4252, hsa-miR-4253, hsa-miR-4254, hsa-miR-4257, hsa-miR-4258, hsa-miR-4260, hsa-miR-4261, hsa-miR-4262, hsa-miR-4263, hsa-miR-4264, hsa-miR-4267, hsa-miR-4268, hsa-miR-4269, hsa-miR-4270, hsa-miR-4271, hsa-miR-4272, hsa-miR-4273, hsa-miR-4275, hsa-miR-4282, hsa-miR-4284, hsa-miR-4289, hsa-miR-429, hsa-miR-4291, hsa-miR-4293, hsa-miR-4294,
hsa-miR-4295, hsa-miR-4297, hsa-miR-4300, hsa-miR-4301, hsa-miR-4303, hsa-miR-4309, hsa-miR-431-5p, hsa-miR-4310, hsa-miR-4311, hsa-miR-4316, hsa-miR-432-3p, hsa-miR-432-5p, hsa-miR-4322, hsa-miR-4323, hsa-miR-4324, hsa-miR-4328, hsa-miR-433-3p, hsa-miR-4418, hsa-miR-4422, hsa-miR-4423-3p, hsa-miR-4424, hsa-miR-4428, hsa-miR-4429, hsa-miR-4430, hsa-miR-4433a-3p,
hsa-miR-4433a-5p, hsa-miR-4433b-3p, hsa-miR-4433b-5p, hsa-miR-4435, hsa-miR-4436b-3p, hsa-miR-4436b-5p, hsa-miR-4437, hsa-miR-4438, hsa-miR-4441, hsa-miR-4443, hsa-miR-4444, hsa-miR-4446-3p, hsa-miR-4446-5p, hsa-miR-4447, hsa-miR-4448, hsa-miR-4451, hsa-miR-4452, hsa-miR-4453, hsa-miR-4455, hsa-miR-4457, hsa-miR-4458, hsa-miR-4464, hsa-miR-4465, hsa-miR-4467, hsa-miR-4471,
hsa-miR-4472, hsa-miR-4474-5p, hsa-miR-4475, hsa-miR-4476, hsa-miR-4477a, hsa-miR-4481, hsa-miR-4482-3p, hsa-miR-4483, hsa-miR-4485-5p, hsa-miR-4487, hsa-miR-4488, hsa-miR-4489, hsa-miR-4491, hsa-miR-4492, hsa-miR-4495, hsa-miR-4498, hsa-miR-449c-3p, hsa-miR-4500, hsa-miR-450a-1-3p, hsa-miR-450a-2-3p, hsa-miR-450b-5p, hsa-miR-4510, hsa-miR-4515, hsa-miR-4517, hsa-miR-4518,
hsa-miR-4520-5p, hsa-miR-4524a-3p, hsa-miR-4524a-5p, hsa-miR-4524b-3p, hsa-miR-4524b-5p, hsa-miR-4525, hsa-miR-4526, hsa-miR-4529-5p, hsa-miR-4530, hsa-miR-4531, hsa-miR-4533, hsa-miR-4534, hsa-miR-4536-5p, hsa-miR-4537, hsa-miR-4538, hsa-miR-454-3p, hsa-miR-455-3p, hsa-miR-4632-3p, hsa-miR-4632-5p, hsa-miR-4633-3p, hsa-miR-4634, hsa-miR-4635, hsa-miR-4638-5p, hsa-miR-4639-3p, hsa-miR-4639-5p,
hsa-miR-4643, hsa-miR-4645-3p, hsa-miR-4645-5p, hsa-miR-4646-5p, hsa-miR-4649-3p, hsa-miR-4650-3p, hsa-miR-4650-5p, hsa-miR-4651, hsa-miR-4652-3p, hsa-miR-4652-5p, hsa-miR-4653-3p, hsa-miR-4654, hsa-miR-4656, hsa-miR-4657, hsa-miR-4658, hsa-miR-466, hsa-miR-4660, hsa-miR-4662a-3p, hsa-miR-4663, hsa-miR-4664-5p, hsa-miR-4665-3p, hsa-miR-4665-5p, hsa-miR-4666a-5p, hsa-miR-4668-3p, hsa-miR-4668-5p,
hsa-miR-4671-5p, hsa-miR-4672, hsa-miR-4673, hsa-miR-4674, hsa-miR-4675, hsa-miR-4683, hsa-miR-4684-3p, hsa-miR-4684-5p, hsa-miR-4688, hsa-miR-4689, hsa-miR-4691-5p, hsa-miR-4697-5p, hsa-miR-4698, hsa-miR-4699-3p, hsa-miR-4699-5p, hsa-miR-4705, hsa-miR-4708-5p, hsa-miR-4709-3p, hsa-miR-4709-5p, hsa-miR-4710, hsa-miR-4713-5p, hsa-miR-4714-5p, hsa-miR-4716-3p, hsa-miR-4719, hsa-miR-4723-5p,
hsa-miR-4724-5p, hsa-miR-4725-3p, hsa-miR-4725-5p, hsa-miR-4727-3p, hsa-miR-4727-5p, hsa-miR-4728-5p, hsa-miR-4731-3p, hsa-miR-4731-5p, hsa-miR-4732-5p, hsa-miR-4733-5p, hsa-miR-4735-3p, hsa-miR-4735-5p, hsa-miR-4738-5p, hsa-miR-4739, hsa-miR-4740-3p, hsa-miR-4740-5p, hsa-miR-4741, hsa-miR-4745-5p, hsa-miR-4747-5p, hsa-miR-4748, hsa-miR-4753-3p, hsa-miR-4753-5p, hsa-miR-4755-3p, hsa-miR-4755-5p, hsa-miR-4756-3p,
hsa-miR-4756-5p, hsa-miR-4757-5p, hsa-miR-4758-3p, hsa-miR-4761-5p, hsa-miR-4763-3p, hsa-miR-4764-3p, hsa-miR-4765, hsa-miR-4766-5p, hsa-miR-4768-3p, hsa-miR-4768-5p, hsa-miR-4769-3p, hsa-miR-4769-5p, hsa-miR-4770, hsa-miR-4773, hsa-miR-4774-3p, hsa-miR-4775, hsa-miR-4776-3p, hsa-miR-4778-5p, hsa-miR-4779, hsa-miR-4781-5p, hsa-miR-4784, hsa-miR-4789-3p, hsa-miR-4789-5p, hsa-miR-4790-3p, hsa-miR-4793-3p,
hsa-miR-4795-5p, hsa-miR-4796-3p, hsa-miR-4797-3p, hsa-miR-4797-5p, hsa-miR-4799-5p, hsa-miR-4801, hsa-miR-4802-3p, hsa-miR-4802-5p, hsa-miR-4803, hsa-miR-483-3p, hsa-miR-484, hsa-miR-485-5p, hsa-miR-486-3p, hsa-miR-487a-3p, hsa-miR-488-3p, hsa-miR-488-5p, hsa-miR-490-3p, hsa-miR-491-3p, hsa-miR-491-5p, hsa-miR-493-3p, hsa-miR-493-5p, hsa-miR-495-3p, hsa-miR-495-5p, hsa-miR-497-5p, hsa-miR-498-5p,
hsa-miR-4999-3p, hsa-miR-5000-5p, hsa-miR-5001-3p, hsa-miR-5001-5p, hsa-miR-5003-3p, hsa-miR-5003-5p, hsa-miR-5004-5p, hsa-miR-5006-3p, hsa-miR-5006-5p, hsa-miR-5007-3p, hsa-miR-5008-3p, hsa-miR-500b-3p, hsa-miR-5010-3p, hsa-miR-5010-5p, hsa-miR-5011-5p, hsa-miR-502-5p, hsa-miR-503-5p, hsa-miR-504-3p, hsa-miR-5047, hsa-miR-505-3p, hsa-miR-505-5p, hsa-miR-506-3p, hsa-miR-506-5p, hsa-miR-507, hsa-miR-508-5p,
hsa-miR-5089-5p, hsa-miR-509-3-5p, hsa-miR-509-5p, hsa-miR-5090, hsa-miR-5093, hsa-miR-5100, hsa-miR-511-3p, hsa-miR-512-3p, hsa-miR-513a-3p, hsa-miR-513b-5p, hsa-miR-513c-3p, hsa-miR-514a-5p, hsa-miR-515-3p, hsa-miR-516a-3p, hsa-miR-516b-3p, hsa-miR-517-5p, hsa-miR-5186, hsa-miR-518a-5p, hsa-miR-518d-5p, hsa-miR-518e-5p, hsa-miR-518f-5p, hsa-miR-5190, hsa-miR-5191, hsa-miR-5194, hsa-miR-5195-3p,
hsa-miR-5196-5p, hsa-miR-5197-3p, hsa-miR-519a-5p, hsa-miR-519b-5p, hsa-miR-519c-5p, hsa-miR-519d-3p, hsa-miR-519e-3p, hsa-miR-520a-3p, hsa-miR-520b-3p, hsa-miR-520c-3p, hsa-miR-520c-5p, hsa-miR-520d-3p, hsa-miR-520d-5p, hsa-miR-520e-3p, hsa-miR-520f-3p, hsa-miR-520g-3p, hsa-miR-520g-5p, hsa-miR-520h, hsa-miR-522-3p, hsa-miR-522-5p, hsa-miR-523-5p, hsa-miR-524-3p, hsa-miR-524-5p, hsa-miR-525-3p, hsa-miR-526a-5p,
hsa-miR-526b-3p, hsa-miR-527, hsa-miR-532-3p, hsa-miR-539-5p, hsa-miR-541-5p, hsa-miR-542-3p, hsa-miR-544a, hsa-miR-544b, hsa-miR-545-3p, hsa-miR-545-5p, hsa-miR-548a-3p, hsa-miR-548aa, hsa-miR-548ac, hsa-miR-548ah-5p, hsa-miR-548aj-5p, hsa-miR-548ao-5p, hsa-miR-548ap-3p, hsa-miR-548ar-3p, hsa-miR-548au-3p, hsa-miR-548aw, hsa-miR-548ax, hsa-miR-548az-3p, hsa-miR-548az-5p, hsa-miR-548bb-3p, hsa-miR-548c-3p,
hsa-miR-548d-3p, hsa-miR-548e-3p, hsa-miR-548e-5p, hsa-miR-548f-3p, hsa-miR-548f-5p, hsa-miR-548g-5p, hsa-miR-548h-3p, hsa-miR-548l, hsa-miR-548n, hsa-miR-548o-3p, hsa-miR-548p, hsa-miR-548t-3p, hsa-miR-548t-5p, hsa-miR-548u, hsa-miR-548x-5p, hsa-miR-548z, hsa-miR-550a-3p, hsa-miR-550b-3p, hsa-miR-551b-5p, hsa-miR-552-3p, hsa-miR-556-3p, hsa-miR-557, hsa-miR-5572, hsa-miR-5579-5p, hsa-miR-558,
hsa-miR-5581-5p, hsa-miR-5582-3p, hsa-miR-5582-5p, hsa-miR-5584-3p, hsa-miR-5584-5p, hsa-miR-5585-5p, hsa-miR-5586-5p, hsa-miR-5587-3p, hsa-miR-5589-5p, hsa-miR-5590-3p, hsa-miR-5591-5p, hsa-miR-561-3p, hsa-miR-561-5p, hsa-miR-563, hsa-miR-564, hsa-miR-567, hsa-miR-5680, hsa-miR-5681a, hsa-miR-5681b, hsa-miR-5688, hsa-miR-569, hsa-miR-5691, hsa-miR-5692a, hsa-miR-5693, hsa-miR-5696,
hsa-miR-5697, hsa-miR-5698, hsa-miR-5702, hsa-miR-571, hsa-miR-574-5p, hsa-miR-576-3p, hsa-miR-577, hsa-miR-579-3p, hsa-miR-580-5p, hsa-miR-583, hsa-miR-584-3p, hsa-miR-586, hsa-miR-589-3p, hsa-miR-590-3p, hsa-miR-597-3p, hsa-miR-597-5p, hsa-miR-598-3p, hsa-miR-598-5p, hsa-miR-600, hsa-miR-603, hsa-miR-604, hsa-miR-605-5p, hsa-miR-6071, hsa-miR-6073, hsa-miR-6074,
hsa-miR-6077, hsa-miR-6079, hsa-miR-608, hsa-miR-6080, hsa-miR-6083, hsa-miR-6085, hsa-miR-6086, hsa-miR-6088, hsa-miR-610, hsa-miR-6124, hsa-miR-6126, hsa-miR-6127, hsa-miR-6128, hsa-miR-6129, hsa-miR-613, hsa-miR-6130, hsa-miR-6131, hsa-miR-6132, hsa-miR-6133, hsa-miR-6134, hsa-miR-615-3p, hsa-miR-615-5p, hsa-miR-616-5p, hsa-miR-6165, hsa-miR-618,
hsa-miR-619-5p, hsa-miR-620, hsa-miR-621, hsa-miR-623, hsa-miR-625-3p, hsa-miR-625-5p, hsa-miR-626, hsa-miR-627-3p, hsa-miR-630, hsa-miR-635, hsa-miR-636, hsa-miR-640, hsa-miR-641, hsa-miR-642a-3p, hsa-miR-642b-3p, hsa-miR-644a, hsa-miR-645, hsa-miR-646, hsa-miR-647, hsa-miR-649, hsa-miR-6499-3p, hsa-miR-650, hsa-miR-6500-5p, hsa-miR-6504-3p, hsa-miR-6506-5p,
hsa-miR-6507-3p, hsa-miR-6507-5p, hsa-miR-6509-3p, hsa-miR-651-3p, hsa-miR-651-5p, hsa-miR-6510-3p, hsa-miR-6511b-5p, hsa-miR-6512-3p, hsa-miR-6512-5p, hsa-miR-6514-3p, hsa-miR-6514-5p, hsa-miR-6515-5p, hsa-miR-6516-5p, hsa-miR-652-3p, hsa-miR-655-3p, hsa-miR-656-3p, hsa-miR-660-3p, hsa-miR-663b, hsa-miR-664a-3p, hsa-miR-664b-3p, hsa-miR-664b-5p, hsa-miR-665, hsa-miR-668-3p, hsa-miR-671-5p, hsa-miR-6715b-5p,
hsa-miR-6716-5p, hsa-miR-6719-3p, hsa-miR-6720-3p, hsa-miR-6720-5p, hsa-miR-6721-5p, hsa-miR-6722-3p, hsa-miR-6726-5p, hsa-miR-6730-3p, hsa-miR-6731-5p, hsa-miR-6732-5p, hsa-miR-6733-5p, hsa-miR-6734-5p, hsa-miR-6735-5p, hsa-miR-6736-3p, hsa-miR-6737-3p, hsa-miR-6737-5p, hsa-miR-6738-3p, hsa-miR-6738-5p, hsa-miR-6739-5p, hsa-miR-6740-3p, hsa-miR-6740-5p, hsa-miR-6741-3p, hsa-miR-6741-5p, hsa-miR-6742-3p, hsa-miR-6742-5p,
hsa-miR-6743-5p, hsa-miR-6744-3p, hsa-miR-6745, hsa-miR-6746-5p, hsa-miR-6747-3p, hsa-miR-6747-5p, hsa-miR-6748-3p, hsa-miR-6748-5p, hsa-miR-6749-3p, hsa-miR-6750-5p, hsa-miR-6751-5p, hsa-miR-6752-3p, hsa-miR-6752-5p, hsa-miR-6754-5p, hsa-miR-6756-5p, hsa-miR-6757-5p, hsa-miR-6758-5p, hsa-miR-6759-3p, hsa-miR-6760-5p, hsa-miR-6761-3p, hsa-miR-6762-3p, hsa-miR-6764-5p, hsa-miR-6766-5p, hsa-miR-6768-5p, hsa-miR-6770-5p,
hsa-miR-6772-3p, hsa-miR-6772-5p, hsa-miR-6773-3p, hsa-miR-6774-5p, hsa-miR-6775-5p, hsa-miR-6777-3p, hsa-miR-6778-3p, hsa-miR-6778-5p, hsa-miR-6779-3p, hsa-miR-6779-5p, hsa-miR-6780a-5p, hsa-miR-6780b-5p, hsa-miR-6782-5p, hsa-miR-6783-3p, hsa-miR-6783-5p, hsa-miR-6785-5p, hsa-miR-6786-3p, hsa-miR-6790-3p, hsa-miR-6790-5p, hsa-miR-6791-3p, hsa-miR-6792-3p, hsa-miR-6794-3p, hsa-miR-6794-5p, hsa-miR-6795-5p, hsa-miR-6796-3p,
hsa-miR-6796-5p, hsa-miR-6797-5p, hsa-miR-6798-5p, hsa-miR-6799-5p, hsa-miR-6800-5p, hsa-miR-6801-3p, hsa-miR-6801-5p, hsa-miR-6802-5p, hsa-miR-6803-5p, hsa-miR-6804-3p, hsa-miR-6804-5p, hsa-miR-6805-3p, hsa-miR-6807-3p, hsa-miR-6808-5p, hsa-miR-6809-3p, hsa-miR-6810-3p, hsa-miR-6810-5p, hsa-miR-6811-3p, hsa-miR-6811-5p, hsa-miR-6812-5p, hsa-miR-6813-5p, hsa-miR-6814-5p, hsa-miR-6817-3p, hsa-miR-6817-5p, hsa-miR-6818-5p,
hsa-miR-6819-3p, hsa-miR-6819-5p, hsa-miR-6820-3p, hsa-miR-6821-3p, hsa-miR-6821-5p, hsa-miR-6822-3p, hsa-miR-6822-5p, hsa-miR-6824-5p, hsa-miR-6825-3p, hsa-miR-6825-5p, hsa-miR-6828-3p, hsa-miR-6828-5p, hsa-miR-6829-3p, hsa-miR-6829-5p, hsa-miR-6830-5p, hsa-miR-6831-3p, hsa-miR-6831-5p, hsa-miR-6832-3p, hsa-miR-6832-5p, hsa-miR-6833-3p, hsa-miR-6833-5p, hsa-miR-6834-5p, hsa-miR-6835-3p, hsa-miR-6835-5p, hsa-miR-6836-3p,
hsa-miR-6836-5p, hsa-miR-6838-5p, hsa-miR-6840-3p, hsa-miR-6840-5p, hsa-miR-6842-5p, hsa-miR-6843-3p, hsa-miR-6845-3p, hsa-miR-6846-5p, hsa-miR-6847-5p, hsa-miR-6848-3p, hsa-miR-6848-5p, hsa-miR-6849-3p, hsa-miR-6851-5p, hsa-miR-6852-5p, hsa-miR-6853-3p, hsa-miR-6853-5p, hsa-miR-6854-5p, hsa-miR-6856-5p, hsa-miR-6857-3p, hsa-miR-6858-5p, hsa-miR-6859-5p, hsa-miR-6862-5p, hsa-miR-6864-3p, hsa-miR-6864-5p, hsa-miR-6866-3p,
hsa-miR-6866-5p, hsa-miR-6867-5p, hsa-miR-6869-5p, hsa-miR-6870-3p, hsa-miR-6870-5p, hsa-miR-6872-3p, hsa-miR-6873-3p, hsa-miR-6873-5p, hsa-miR-6875-3p, hsa-miR-6875-5p, hsa-miR-6876-3p, hsa-miR-6876-5p, hsa-miR-6877-3p, hsa-miR-6878-3p, hsa-miR-6879-3p, hsa-miR-6879-5p, hsa-miR-6880-5p, hsa-miR-6882-3p, hsa-miR-6882-5p, hsa-miR-6883-5p, hsa-miR-6884-5p, hsa-miR-6885-5p, hsa-miR-6886-3p, hsa-miR-6886-5p, hsa-miR-6887-5p,
hsa-miR-6889-3p, hsa-miR-6890-3p, hsa-miR-6891-5p, hsa-miR-6892-5p, hsa-miR-6893-3p, hsa-miR-6893-5p, hsa-miR-6894-5p, hsa-miR-7-1-3p, hsa-miR-7-2-3p, hsa-miR-7-5p, hsa-miR-708-3p, hsa-miR-708-5p, hsa-miR-7106-5p, hsa-miR-7108-3p, hsa-miR-7109-5p, hsa-miR-7110-3p, hsa-miR-7110-5p, hsa-miR-7111-5p, hsa-miR-7113-5p, hsa-miR-7150, hsa-miR-7151-3p, hsa-miR-7152-5p, hsa-miR-7154-3p, hsa-miR-7154-5p, hsa-miR-7155-5p,
hsa-miR-7156-3p, hsa-miR-7156-5p, hsa-miR-7157-3p, hsa-miR-7157-5p, hsa-miR-7159-3p, hsa-miR-7160-5p, hsa-miR-7161-5p, hsa-miR-7162-3p, hsa-miR-7162-5p, hsa-miR-744-3p, hsa-miR-744-5p, hsa-miR-7515, hsa-miR-758-5p, hsa-miR-759, hsa-miR-760, hsa-miR-762, hsa-miR-764, hsa-miR-765, hsa-miR-766-3p, hsa-miR-766-5p, hsa-miR-767-5p, hsa-miR-769-3p, hsa-miR-7703, hsa-miR-7704, hsa-miR-7706,
hsa-miR-7843-5p, hsa-miR-7847-3p, hsa-miR-7852-3p, hsa-miR-7853-5p, hsa-miR-7854-3p, hsa-miR-7855-5p, hsa-miR-7977, hsa-miR-8052, hsa-miR-8055, hsa-miR-8059, hsa-miR-8060, hsa-miR-8063, hsa-miR-8064, hsa-miR-8065, hsa-miR-8068, hsa-miR-8069, hsa-miR-8076, hsa-miR-8077, hsa-miR-8081, hsa-miR-8082, hsa-miR-8084, hsa-miR-8085, hsa-miR-8086, hsa-miR-8087, hsa-miR-8088,
hsa-miR-8485, hsa-miR-873-3p, hsa-miR-873-5p, hsa-miR-874-5p, hsa-miR-875-3p, hsa-miR-877-3p, hsa-miR-877-5p, hsa-miR-885-3p, hsa-miR-885-5p, hsa-miR-889-3p, hsa-miR-891b, hsa-miR-892a, hsa-miR-892c-5p, hsa-miR-9-3p, hsa-miR-9-5p, hsa-miR-920, hsa-miR-921, hsa-miR-924, hsa-miR-92a-1-5p, hsa-miR-92a-2-5p, hsa-miR-92a-3p, hsa-miR-92b-3p, hsa-miR-93-3p, hsa-miR-93-5p, hsa-miR-935,
hsa-miR-937-5p, hsa-miR-938, hsa-miR-939-3p, hsa-miR-939-5p, hsa-miR-940, hsa-miR-942-5p, hsa-miR-95-5p, hsa-miR-9500, hsa-miR-96-5p, hsa-miR-98-5p, hsa-miR-99a-5p, hsa-miR-99b-3p, hsa-miR-99b-5p
